Organism: Homo sapiens
Source: Harmonizome dataset HMDB Metabolites of Enzymes
Set type: metabolite
Association: protein-metabolite associations by manual literature curation
Measurement: association by literature curation

Genes (80):
- ACAP1 (ArfGAP with coiled-coil, ankyrin repeat and PH domains 1)
- ASAP1 (ArfGAP with SH3 domain, ankyrin repeat and PH domain 1)
- ATP10A (ATPase phospholipid transporting 10A (putative))
- ATP10B (ATPase phospholipid transporting 10B (putative))
- ATP10D (ATPase phospholipid transporting 10D (putative))
- ATP11A (ATPase phospholipid transporting 11A)
- ATP11B (ATPase phospholipid transporting 11B (putative))
- ATP11C (ATPase phospholipid transporting 11C (ATP11C blood group))
- ATP8A1 (ATPase phospholipid transporting 8A1)
- ATP8A2 (ATPase phospholipid transporting 8A2)
- ATP8B1 (ATPase phospholipid transporting 8B1)
- ATP8B2 (ATPase phospholipid transporting 8B2)
- ATP8B3 (ATPase phospholipid transporting 8B3)
- ATP8B4 (ATPase phospholipid transporting 8B4 (putative))
- ATP9A (ATPase phospholipid transporting 9A)
- CAVIN2 (caveolae associated protein 2)
- INPP5D (inositol polyphosphate-5-phosphatase D)
- INPPL1 (inositol polyphosphate phosphatase like 1)
- PIGA (phosphatidylinositol glycan anchor biosynthesis class A)
- PIGB (phosphatidylinositol glycan anchor biosynthesis class B)
- PIGC (phosphatidylinositol glycan anchor biosynthesis class C)
- PIGF (phosphatidylinositol glycan anchor biosynthesis class F)
- PIGG (phosphatidylinositol glycan anchor biosynthesis class G (EMM blood group))
- PIGH (phosphatidylinositol glycan anchor biosynthesis class H)
- PIGL (phosphatidylinositol glycan anchor biosynthesis class L)
- PIGM (phosphatidylinositol glycan anchor biosynthesis class M)
- PIGN (phosphatidylinositol glycan anchor biosynthesis class N)
- PIGO (phosphatidylinositol glycan anchor biosynthesis class O)
- PIGQ (phosphatidylinositol glycan anchor biosynthesis class Q)
- PIGS (phosphatidylinositol glycan anchor biosynthesis class S)
- PIGT (phosphatidylinositol glycan anchor biosynthesis class T)
- PIGU (phosphatidylinositol glycan anchor biosynthesis class U)
- PIGV (phosphatidylinositol glycan anchor biosynthesis class V)
- PIGW (phosphatidylinositol glycan anchor biosynthesis class W)
- PIGX (phosphatidylinositol glycan anchor biosynthesis class X)
- PIGY (phosphatidylinositol glycan anchor biosynthesis class Y)
- PIGZ (phosphatidylinositol glycan anchor biosynthesis class Z (Gwada blood group))
- PIK3C3 (phosphatidylinositol 3-kinase catalytic subunit type 3)
- PIK3CA (phosphatidylinositol-4,5-bisphosphate 3-kinase catalytic subunit alpha)
- PIK3CB (phosphatidylinositol-4,5-bisphosphate 3-kinase catalytic subunit beta)
- PIK3CD (phosphatidylinositol-4,5-bisphosphate 3-kinase catalytic subunit delta)
- PIK3CG (phosphatidylinositol-4,5-bisphosphate 3-kinase catalytic subunit gamma)
- PIP4P1 (phosphatidylinositol-4,5-bisphosphate 4-phosphatase 1)
- PIP4P2 (phosphatidylinositol-4,5-bisphosphate 4-phosphatase 2)
- PISD (phosphatidylserine decarboxylase)
- PITPNA (phosphatidylinositol transfer protein alpha)
- PITPNB (phosphatidylinositol transfer protein beta)
- PITPNC1 (phosphatidylinositol transfer protein cytoplasmic 1)
- PITPNM1 (phosphatidylinositol transfer protein membrane associated 1)
- PITPNM2 (phosphatidylinositol transfer protein membrane associated 2)
- PITPNM3 (PITPNM family member 3)
- PLA1A (phospholipase A1 member A)
- PLCB1 (phospholipase C beta 1)
- PLCB2 (phospholipase C beta 2)
- PLCB3 (phospholipase C beta 3)
- PLCB4 (phospholipase C beta 4)
- PLCD1 (phospholipase C delta 1)
- PLCD3 (phospholipase C delta 3)
- PLCD4 (phospholipase C delta 4)
- PLCE1 (phospholipase C epsilon 1)
- PLCG1 (phospholipase C gamma 1)
- PLCG2 (phospholipase C gamma 2)
- PLCH1 (phospholipase C eta 1)
- PLCH2 (phospholipase C eta 2)
- PLCXD1 (phosphatidylinositol specific phospholipase C X domain containing 1)
- PLCXD2 (phosphatidylinositol specific phospholipase C X domain containing 2)
- PLCXD3 (phosphatidylinositol specific phospholipase C X domain containing 3)
- PLCZ1 (phospholipase C zeta 1)
- PLEKHA8 (pleckstrin homology domain containing A8)
- PLSCR1 (phospholipid scramblase 1)
- PLSCR2 (phospholipid scramblase 2)
- PLSCR3 (phospholipid scramblase 3)
- PLSCR4 (phospholipid scramblase 4)
- PLSCR5 (phospholipid scramblase family member 5)
- PLTP (phospholipid transfer protein)
- PREX1 (phosphatidylinositol-3,4,5-trisphosphate dependent Rac exchange factor 1)
- PTDSS1 (phosphatidylserine synthase 1)
- PTDSS2 (phosphatidylserine synthase 2)
- PTEN (phosphatase and tensin homolog)
- TPTE2 (transmembrane phosphoinositide 3-phosphatase and tensin homolog 2)

Gene list: PI(20:2(11Z,14Z)/18:2(9Z,12Z))
Link: http://www.hmdb.ca/metabolites/HMDB09877
